Cell type: First heart field cell(FHF), First heart field(FHF)
Species: Mus musculus
Database: CellMarker 2.0
Papers: Characterization of a common progenitor pool of the epicardium and myocardium. Science (New York, N.Y.) 2021 (PMID 33414188)
Tissue: First heart field(FHF)
Condition: normal

Marker genes (5):
- Nkx2-5 (NK2 homeobox 5): experiment (PMID 33414188)
- Tbx5 (T-box 5): experiment (PMID 33414188)
- Hcn4 (hyperpolarization-activated, cyclic nucleotide-gated K+ 4): experiment (PMID 33414188)
- Hand1 (heart and neural crest derivatives expressed 1): experiment (PMID 33414188)
- Sfrp5 (secreted frizzled-related sequence protein 5): experiment (PMID 33414188)
